Organism: Homo sapiens
Source: Harmonizome dataset Biocarta Pathways
Set type: pathway
Association: protein-pathway associations from curated pathways
Measurement: association by literature curation

Genes (36):
PIK3CA, EGFR, SOS1, PIK3R1, CASP7, APAF1, TFF2, RELA, CTNNB1, RHOA, GRB2, GH1, PDPK1, CASP3, MAP2K2, GHR, MAP2K1, CASP9, TFF1, RPS6KA1, HRAS, ERBB2, MAPK1, TFF3, IKBKB,
MAPK3, SHC1, MUC2, NFKBIA, BAD, AKT1, CYCS, CHUK, IKBKG, RAF1, CASP6

Gene list: trefoil factors initiate mucosal healing
